Organism: Mus musculus
Source: Enrichr library MGI Mammalian Phenotype Level 4 2024
Set type: genes associated with a phenotype
Resource: http://www.informatics.jax.org/

Genes (10):
- Bcl2 (B cell leukemia/lymphoma 2)
- Cys1 (cystin 1)
- Ptgs2 (prostaglandin-endoperoxide synthase 2)
- Sdccag8 (serologically defined colon cancer antigen 8)
- Clcn5 (chloride channel, voltage-sensitive 5)
- Ace (angiotensin I converting enzyme)
- Crim1 (cysteine rich transmembrane BMP regulator 1)
- Thbs1 (thrombospondin 1)
- Adamts1 (ADAM metallopeptidase with thrombospondin type 1 motif 1)
- Mmp14 (matrix metallopeptidase 14 (membrane-inserted))

Gene set: Abnormal Kidney Corticomedullary Boundary Morphology MP:0011376
